# positive regulation of high-density lipoprotein particle clearance

Organism: Sus scrofa
Source: Gene Ontology annotations
Aspect: biological process
Evidence codes: IEA electronic annotation

Any process that increases the rate, frequency or extent of high-density lipoprotein particle clearance. High-density lipoprotein particle clearance is the process in which a high-density lipoprotein particle is removed from the blood via receptor-mediated endocytosis and its constituent parts degraded.

Genes annotated directly (2):
- LIPG (lipase G, endothelial type): involved in, IEA
- TREM2 (triggering receptor expressed on myeloid cells 2): involved in, IEA

Identifier: GO:0010983
Parent terms: is a regulation of high-density lipoprotein particle clearance; is a positive regulation of lipoprotein particle clearance
Regulates: positively regulates high-density lipoprotein particle clearance
